Transcription factor: DNMT1 (DNA methyltransferase 1)
Species: Homo sapiens
Database: ChEA3 tissue library, all tissues
Content: genes co-expressed with the factor in samples of this tissue

Co-expressed genes (300):
NLRP4, ACTL8, TUBB7P, TUBB8P7, ACCSL, NLRP13, NLRP9, ZAR1L, GDF9, KPNA7, TUBB8, ZNF840P, TRIM77, NLRP11, PABPN1L, TUBBP5, TUBB8B, GEMIN5, H1-8, C11orf40, MKRN6P, TUBB8P10, WEE2, CFAP58, BOD1,
EBLN1, TUBB8P9, SH2D4A, TUBB8P4, ZP4, OOEP, FIGLA, NLRP5, REC114, TPRXL, ZAR1, CCNB3, PROSER1, PADI6, RP1-253B10.1, SUPT20HL2, TECTA, TENT4A, UHRF1, ZP2, HNRNPA1P8, EZHIP, PCP4L1, DPPA3, NCAPD2P1,
HSF2BP, H1-1, BCL2L10, SAXO1, SLC6A5, BTG4, SPDYC, OOSP2, TCL1A, EIF4E1B, GPR39, ARB2BP, KHDC3L, OR8G5, RP3-454G6.2, SOHLH2, DLGAP5, ADAD1, ZC2HC1B, GTF2A1L, BMP15, DPPA5, FAM228A, IPO8, TLE6,
ABCC6P1, PPRC1, DMRTB1, PCNA, DCDC2, FAM220A, NPM2, SIN3A, ZP3, CHAF1A, TUBB8P6, ASS1P11, SLC38A8, AURKA, RP11-723O4.6, NAA11, OTX2, TUBB8P8, PAIP1, BMP6, PTTG1, ZP1, CNBD1, RBM46, AURKC,
ZNF215, ZSWIM3, MICAL2, TACC3, PKD1L3, UNC13C, FAM90A24, AC226119.4, ASTL, PDE8B, B3GNT2, CDK7, FAM13A, KDM1B, ZNF155, SPDL1, IWS1, MSRA, KIF4A, PDE6C, TICRR, ALG1L15P, KCNK9, SVOPL, CH507-42P11.2,
PLEK2, OOSP1, ARMC2, NCAPH, GNAT2, PAXIP1, DPPA3P2, PARL, RNF34, NSD2, STAG3, GNA14, ESCO2, TDRD1, IQUB, DDX10, PRDM10, SKOR1, UBE2Q2, TUBB8P11, INCENP, AC010091.1, GABRR3, TGM7, CCDC27,
KIF2C, NLRP8, SASS6, MTMR3, PNLDC1, MCM3, RP11-529J17.3, CCDC15, SKP2, USP2, HJURP, DEPDC7, NLRP2, MCM2, HENMT1, RP3-468K18.7, PATL2, PRR20C, PHEX, ESPL1, YBX2, BUB1B, CUL5, GGACT, CHEK1,
EIF4ENIF1, CEP85, NANOS1, ESRP1, E2F1, MYO1H, PDPK2P, TET3, RIIAD1, UNKL, TIAM1, CLK3P2, HERC6, TASOR2, TPX2, NUP153, KIFC1, CDC25A, TNFSF12-TNFSF13, GRB7, LIMA1, FAM90A12, TMEM252, CCZ1, CDCA2,
TOPAZ1, SYCP2, UCMA, HCFC1, KHSRP, CNOT11, LMNB2, CCDC6, MYBL2, PRC1, PIWIL3, TCOF1, DCDC2C, RBMX2, HEATR1, ATXN2L, DTL, MKI67, CNNM2, CCNB1, GYG1, HASPIN, C19orf67, SPMIP9, RGS2,
TAF4B, SLC5A11, MCM4, CCNA2, CFAP96, POM121, TAF5L, TROAP, RP11-554D14.4, BRCA2, LMNB1, RNF38, ILF3, SHCBP1, PTBP1, TUBAL3, CAD, FOXM1, MYBBP1A, SSRP1, POLE, HIPK4, CCDC25, HDGFL1, NSMCE4A,
ABCB4, MCM7, ALOXE3, CCDC178, PRR15, NCAPD2, UTP14A, MCM5, ARHGAP11A, CCNE1, NCAPD3, NOC3L, MAP2K1, RP11-748H22.1, C6orf52, GINS2, POLD1, FBXW12, BPGM, TCF20, COX4I2, PRRC2A, ZHX3, AC112229.1, ZFAND2A,
SOX15, UNC93A, HHLA2, NCAPG2, HNRNPL, PLAGL2, NPC1, HPF1, U2AF2, MEPCE, ZNF679, KHDC1P1, ALKBH5, RACGAP1, PHF13, CKAP5, SF3A3, CDC20, TRIP12, NUP210, FANCI, TFDP1, SYCP2L, HNRNPCL3, NUP205
